protein histidine kinase binding
Candida albicans SC5314, Gene Ontology annotations

Binding to a protein histidine kinase.

Identifier: GO:0043424
Synonyms: histidine kinase binding; histidine-protein kinase binding; protein-histidine kinase binding
Parent terms: is a protein kinase binding
Aspect: molecular function
Evidence codes: IBA biological aspect of ancestor

Genes annotated directly (1):
- YPD1 (Ypd1p): enables, IBA
